GO term: proteasome core complex
Species: Sus scrofa
Database: Gene Ontology annotations
Description: A multisubunit barrel shaped endoprotease complex, which is the core of the proteasome complex.
Identifier: GO:0005839
Synonyms: macropain
Parent terms: is a intracellular protein-containing complex; is a catalytic complex; part of proteasome complex
Child terms with annotated genes: proteasome core complex, alpha-subunit complex (8); proteasome core complex, beta-subunit complex (7)
Aspect: cellular component
Evidence codes: IBA biological aspect of ancestor; IEA electronic annotation; ISS sequence or structural similarity

Genes annotated directly (4):
- PSMB1 (proteasome 20S subunit beta 1): part of, IEA; IBA
- PSMB7 (proteasome 20S subunit beta 7): part of, IEA; ISS
- PSMB4 (proteasome 20S subunit beta 4): part of, IEA; ISS
- PSMB8 (proteasome 20S subunit beta 8): part of, IEA; ISS

Genes annotated directly: part of, IEA (14):
PSMA2, PSMA6, PSMA3, PSMA4, PSMB3, PSMA5, PSMA8, PSMB9, PSMB11, PSMB2, PSMB10, PSMA1, PSMB6, PSMA7

Further genes annotated to more specific terms (1):
A0A286ZS34
